Organism: Homo sapiens
Source: ChEA3 tissue library, prostate
Content: genes co-expressed with the factor in samples of this tissue

Co-expressed genes (300):
TP53TG3 LYPD8 THAP8 RP11-554D14.4 HTR2C CCDC87 VENTXP5 MAGEE1 UBQLN2 PHYH RGS9BP EID1 TP53TG3B C19orf73 LNX2 OGDH AF131216.1 LPCAT3 CYP2C19 TSPYL1 SMPD1 TSPYL4 RP11-313M3.1 ZNF287 PCCB
TRIM48 CACFD1 MEX3B MICU1 PLPPR2 RP11-554D14.2 RETSAT RP11-266L9.4 SNN NKIRAS2 SNRPN MBD3L2 EDA C11orf71 SHBG MICU2 GCAT FAM8A2P GARIN5A PSKH1 ETV2 MAGEA6 MAPK8IP1 ECHS1 DYRK1B
YWHAE GTF2A1 FAM120AOS RP11-341B24.3 NHERF1 ATP6V0E2 RP11-432M8.9 CSAG1 AP1M2 PNMA6B NDN SSU72P6 TRIM49C CHEK2P2 TRIM49 CYP2C18 THNSL1 BSCL2 GLTPD2 PDK3 KDM1B RRAGA KIF3B LAMP2 MB
RP13-177J6.1 RP13-177J6.2 SPIN2B H4C10P MAGEA3 AC093716.1 SRR TST ZBTB42 EXOC3L1 TTR CBX4 TPI1P2 PRDX2 TGIF2LX VN1R108P KLHL9 SWI5 LDHD PEX19 TTLL1 CRYL1 MAGEA2B RCN2 CHPT1
BRWD1P2 NLRP2 EPHX1 PEX16 CBX8 LAGE3 SEPTIN3 ATG4A NOA1 PEX39 NLGN4X HDHD2 MAGEA12 TP53TG3F VAMP7 IGHV3-36 SREBF1 USP54 MARCKSL1 GLYATL2 IGHV1OR15-6 GSC ETFRF1 ACO2 MAGEA2
AC007325.4 SLC43A2 OR8G3 MIMS2 GSPT2 RP11-432M8.13 PRAF2 FRAT2 TRIM49B ACAT1 BBS10 HOXC13 PTGFR RAB3A ZBED4 RBM15B TIGD3 CDK5R1 PIK3CB FAM234A PITPNA WASF3 SESN3 ALOX15 MOSPD3
GAPDHP52 KDM6A RTL6 PLEKHB1 SLC6A8 SRP9P1 ETFA PGM2 NUDT8 RMND5A FECH MPND TRIM43B DIRAS1 RP11-432M8.12 NECAP1 NALF2 TIGD2 MTFR1 EEF1G APLP1 ACADS HADH CSAG3 FTHL17
MAGEB6 AIF1L TTLL12 RP11-498E11.2 PLPP6 TPRN HCN2 POLDIP3 MRPL57 ITPRID2 RP11-566K19.11 CAPRIN1 TCAIM FOLH1 MED29 GTF2H2B F8A3 EEFSEC TRIM53CP CCNG1 LRRC37A14P SAYSD1 REEP6 PNMA6A CLDND2
DAG1 PRRG1 TMEM179B NAGA MMP15 HPR FANCF CRIP1P3 CDK2AP2P2 DCXR IGHV3-38 SSU72L5 NDUFB4 CMC4 ZBTB33 GABRB3 TXN2 TAFA4 MPP2 RP11-432M8.8 NCOA5 IZUMO4 CDRT15P10 CASTOR1 CPNE3
ATP6V0D1 SCAMP4 AC018755.16 DCTN4 REPIN1 CNDP2 FAM89B MYO5BP2 SEC61A1 ECH1 MTCH2 SLC25A11 LYSET RP5-1028K7.3 DYNLRB2 BP-2171C21.4 CERS6 TXNRD3 NETO1 FAM8A1 PODXL2 GPAM ZNF467 USP22 INTS5
NHLRC4 GID8 MS4A13 XAGE1A ATP7A RTN3 ARF3 BCAP31 PRDM12 PEX11G DOLK AP000721.4 BSPRY RTL8A RP11-32D4.1 CSAG4 CTBP2P1 SURF1 THNSL2 PIERCE1 LAMTOR1 NSF ATPAF2 COX5A KBTBD4
CKB SCAND1 ALDH9A1 TRAM1L1 CTR9 GPR143 SGPP1 ARL3 YIF1B CDKN2D ARID3C MACIR RPL3 CCDC126 EIF4EBP2 UNC45A NRL PIK3R2 ATP6V1B2 SOWAHB CLYBL PDX1 RPL7A TRIM43 COL26A1

Transcription factor: MAFB (MAF bZIP transcription factor B)
